Elevated expression in Brain excitatory neurons (cell type) (part 1 of 3)
Homo sapiens, Human Protein Atlas

Genes (1611):
- ADAMTS16 (ADAM metallopeptidase with thrombospondin type 1 motif 16): (cell type enhanced, 102.9 nCPM)
- FAM43B (family with sequence similarity 43 member B): (cell type enhanced, 6.1 nCPM)
- TVP23C: (group enriched, 83.0 nCPM)
- NBEA: (cell type enhanced, 1169.9 nCPM)
- PRR3: (cell type enhanced, 25.3 nCPM)
- TTC9B: (cell type enhanced, 70.7 nCPM)
- KBTBD11: (cell type enhanced, 25.7 nCPM)
- PEX5L: (cell type enhanced, 638.1 nCPM)
- PLPPR1: (cell type enhanced, 78.6 nCPM)
- UNC13A: (cell type enhanced, 103.1 nCPM)
- NTRK3: (cell type enhanced, 469.7 nCPM)
- MRPS12: (cell type enhanced, 6.4 nCPM)
- PCDH9 (protocadherin 9): (cell type enhanced, 3137.6 nCPM)
- DDX51: (cell type enhanced, 19.5 nCPM)
- RGPD5 (RANBP2 like and GRIP domain containing 5): (group enriched, 4.3 nCPM)
- MRPL38: (cell type enhanced, 18.0 nCPM)
- JMJD7: (cell type enhanced, 5.8 nCPM)
- APLP1: (cell type enhanced, 75.7 nCPM)
- RPS6KL1: (cell type enhanced, 32.9 nCPM)
- PPP4R4: (group enriched, 103.1 nCPM)
- BCL2L14: (cell type enhanced, 29.9 nCPM)
- RTEL1 (regulator of telomere elongation helicase 1): (cell type enhanced, 13.8 nCPM)
- CALY: (cell type enhanced, 205.6 nCPM)
- NIPA1 (NIPA magnesium transporter 1): (cell type enhanced, 39.3 nCPM)
- CTNND2: (cell type enhanced, 1243.8 nCPM)
- PCDH11X: (cell type enhanced, 194.3 nCPM)
- KCNQ3: (cell type enhanced, 414.8 nCPM)
- ARHGAP17: (cell type enhanced, 45.9 nCPM)
- P2RX2: (cell type enhanced, 3.1 nCPM)
- PARN: (cell type enhanced, 67.1 nCPM)
- DPP6: (cell type enhanced, 1519.3 nCPM)
- CHN1: (cell type enhanced, 403.6 nCPM)
- ZFPM2 (zinc finger protein, FOG family member 2): (cell type enhanced, 1088.8 nCPM)
- RBSN: (cell type enhanced, 29.9 nCPM)
- SYT3: (cell type enhanced, 12.9 nCPM)
- CTXND1: (cell type enhanced, 64.2 nCPM)
- VSTM5: (cell type enhanced, 12.5 nCPM)
- DNAAF4: (cell type enhanced, 41.6 nCPM)
- MCHR2: (cell type enhanced, 19.7 nCPM)
- BDNF: (cell type enhanced, 63.7 nCPM)
- SV2B (synaptic vesicle glycoprotein 2B): (cell type enhanced, 375.6 nCPM)
- C1QTNF3: (cell type enhanced, 5.3 nCPM)
- PRR16: (cell type enhanced, 250.4 nCPM)
- PNCK: (cell type enhanced, 40.8 nCPM)
- RAP1GAP: (cell type enhanced, 92.9 nCPM)
- NRG2: (cell type enhanced, 176.6 nCPM)
- SEMA6B: (cell type enhanced, 27.7 nCPM)
- CERS1: (cell type enhanced, 46.2 nCPM)
- LY6H: (cell type enhanced, 81.5 nCPM)
- SERF1A: (cell type enhanced, 2.5 nCPM)
- KHDRBS3: (cell type enhanced, 347.9 nCPM)
- ITPK1 (inositol-tetrakisphosphate 1-kinase): (cell type enhanced, 46.6 nCPM)
- KCTD17: (cell type enhanced, 27.6 nCPM)
- CADPS2: (cell type enhanced, 1289.5 nCPM)
- MAST1: (cell type enhanced, 103.4 nCPM)
- NICN1: (group enriched, 2.8 nCPM)
- GVQW3: (cell type enhanced, 30.6 nCPM)
- SMIM10L2A: (cell type enhanced, 9.9 nCPM)
- TMEM151A: (cell type enhanced, 16.3 nCPM)
- GPRASP3: (cell type enhanced, 33.3 nCPM)
- ATF6B: (cell type enhanced, 26.0 nCPM)
- RIT2 (Ras like without CAAX 2): (group enriched, 523.1 nCPM)
- SEMA4F: (cell type enhanced, 25.1 nCPM)
- SPRN: (cell type enhanced, 8.5 nCPM)
- PRRG3: (cell type enhanced, 13.3 nCPM)
- ADAM11: (cell type enhanced, 57.7 nCPM)
- GDAP1L1: (cell type enhanced, 28.1 nCPM)
- CHMP4A: (group enriched, 11.5 nCPM)
- CRTAM: (cell type enhanced, 53.3 nCPM)
- PRR35: (cell type enhanced, 17.9 nCPM)
- KCTD8: (cell type enhanced, 427.6 nCPM)
- CKMT1B (creatine kinase, mitochondrial 1B): (cell type enhanced, 70.9 nCPM)
- CAMK1G: (cell type enhanced, 13.6 nCPM)
- DPYSL4 (dihydropyrimidinase like 4): (cell type enhanced, 13.8 nCPM)
- GRIA3: (cell type enhanced, 441.7 nCPM)
- PCDH7: (cell type enhanced, 781.9 nCPM)
- OLFM3: (cell type enhanced, 503.0 nCPM)
- LSAMP: (cell type enhanced, 3274.4 nCPM)
- ANO3: (cell type enhanced, 165.4 nCPM)
- TRIM67: (cell type enhanced, 13.0 nCPM)
- NAV3: (cell type enhanced, 1486.1 nCPM)
- C1QL3: (cell type enhanced, 13.3 nCPM)
- MINAR2: (cell type enhanced, 2.2 nCPM)
- SMIM48: (cell type enhanced, 51.7 nCPM)
- RFX1: (cell type enhanced, 27.6 nCPM)
- MCHR1 (melanin concentrating hormone receptor 1): (cell type enhanced, 2.2 nCPM)
- GPM6A: (cell type enhanced, 1071.4 nCPM)
- GPR83: (group enriched, 6.4 nCPM)
- CBLN1: (cell type enhanced, 64.0 nCPM)
- ZNHIT3: (cell type enhanced, 19.8 nCPM)
- CACFD1: (cell type enhanced, 6.0 nCPM)
- PRKAG1: (cell type enhanced, 31.2 nCPM)
- UBAP1L: (cell type enhanced, 66.4 nCPM)
- RGS6: (cell type enhanced, 358.4 nCPM)
- NEFL (neurofilament light chain): (cell type enhanced, 76.1 nCPM)
- HILPDA: (cell type enhanced, 4.0 nCPM)
- BARHL2: (cell type enhanced, 9.0 nCPM)
- KAT6B: (cell type enhanced, 199.0 nCPM)
- IGSF9B: (cell type enhanced, 64.8 nCPM)
- GLRA2: (cell type enhanced, 60.2 nCPM)
- EPX: (cell type enhanced, 4.2 nCPM)
- APBB1: (cell type enhanced, 75.7 nCPM)
- CACNG2: (cell type enhanced, 89.0 nCPM)
- TWIST2 (twist family bHLH transcription factor 2): (cell type enhanced, 2.6 nCPM)
- PCDH8: (cell type enhanced, 15.8 nCPM)
- ENSG00000261130: (cell type enhanced, 2.9 nCPM)
- VAMP2: (cell type enhanced, 239.0 nCPM)
- ARHGAP23: (cell type enhanced, 19.0 nCPM)
- TARBP1 (tRNA guanosine 2 -O-methyltransferase TARBP1): (cell type enhanced, 248.7 nCPM)
- LYG2: (cell type enhanced, 14.7 nCPM)
- ANKRD34C (ankyrin repeat domain 34C): (cell type enhanced, 2.4 nCPM)
- XKR7: (cell type enhanced, 16.0 nCPM)
- ST6GALNAC5: (cell type enhanced, 701.8 nCPM)
- TBCE: (cell type enhanced, 2.8 nCPM); (cell type enhanced, 22.6 nCPM)
- SLC35F4: (cell type enhanced, 207.4 nCPM)
- ZKSCAN7: (cell type enhanced, 6.9 nCPM)
- CALHM1: (cell type enhanced, 1.6 nCPM)
- GABRA4: (cell type enhanced, 74.9 nCPM)
- ACOT4: (cell type enhanced, 1.8 nCPM)
- SYN2: (cell type enhanced, 477.9 nCPM)
- PAM16: (cell type enhanced, 23.6 nCPM)
- ENSG00000259066: (cell type enhanced, 4.4 nCPM)
- MAP1B: (cell type enhanced, 734.6 nCPM)
- PINX1: (cell type enhanced, 11.9 nCPM)
- CDH22: (cell type enhanced, 97.7 nCPM)
- PCDHA4: (cell type enhanced, 2.1 nCPM)
- SNPH (syntaphilin): (cell type enhanced, 20.9 nCPM)
- LRRN2: (cell type enhanced, 77.3 nCPM)
- APBA2: (cell type enhanced, 183.0 nCPM)
- RPRML: (group enriched, 16.0 nCPM)
- ZC2HC1B: (cell type enhanced, 4.2 nCPM)
- FAM47E (family with sequence similarity 47 member E): (cell type enhanced, 12.5 nCPM)
- SLC17A7: (group enriched, 119.7 nCPM)
- TMEM63C: (cell type enhanced, 23.9 nCPM)
- GALNTL6: (cell type enhanced, 1114.0 nCPM)
- PDZD9: (cell type enhanced, 4.8 nCPM)
- PURG: (cell type enhanced, 79.9 nCPM)
- FAT3: (cell type enhanced, 345.5 nCPM)
- RELN: (cell type enhanced, 435.9 nCPM)
- ANO4: (cell type enhanced, 141.9 nCPM)
- COG5: (cell type enhanced, 185.7 nCPM)
- BMPER: (cell type enhanced, 202.7 nCPM)
- AC145212.1: (group enriched, 52.6 nCPM)
- SLITRK5: (cell type enhanced, 95.9 nCPM)
- ZCWPW2 (zinc finger CW-type and PWWP domain containing 2): (cell type enhanced, 47.8 nCPM)
- GPRASP2: (group enriched, 21.4 nCPM)
- B3GAT1: (cell type enhanced, 52.6 nCPM)
- BLOC1S6: (cell type enhanced, 41.1 nCPM)
- FPGT (fucose-1-phosphate guanylyltransferase): (cell type enhanced, 34.8 nCPM)
- SYNCRIP: (cell type enhanced, 36.8 nCPM)
- R3HDM1: (cell type enhanced, 626.1 nCPM)
- HPCAL4: (cell type enhanced, 40.2 nCPM)
- HTR2A: (cell type enhanced, 45.5 nCPM)
- ILDR2: (cell type enhanced, 57.4 nCPM)
- CTXN3 (cortexin 3): (cell type enhanced, 5.0 nCPM)
- GSG1L (GSG1 like): (cell type enhanced, 43.0 nCPM)
- MAPK8IP2: (cell type enhanced, 39.8 nCPM)
- DIRAS1: (cell type enhanced, 20.8 nCPM)
- SHANK3: (cell type enhanced, 69.9 nCPM)
- KCNJ6: (cell type enhanced, 251.4 nCPM)
- CLVS1: (cell type enhanced, 145.3 nCPM)
- CHRNA6 (cholinergic receptor nicotinic alpha 6 subunit): (cell type enhanced, 3.8 nCPM)
- PNMA8A: (cell type enhanced, 24.1 nCPM)
- L3MBTL1: (cell type enhanced, 30.0 nCPM)
- SANBR: (cell type enhanced, 108.7 nCPM)
- MYG1: (cell type enhanced, 16.0 nCPM)
- NSG2: (cell type enhanced, 115.4 nCPM)
- GLUD2: (cell type enhanced, 1.2 nCPM)
- ZIC3: (cell type enhanced, 3.4 nCPM)
- LMAN1L: (cell type enhanced, 1.4 nCPM)
- TEN1: (cell type enhanced, 2.6 nCPM)
- ZNF534: (cell type enhanced, 7.9 nCPM)
- SH2D5: (cell type enhanced, 7.3 nCPM)
- CNTN6: (cell type enhanced, 185.8 nCPM)
- EFR3B: (cell type enhanced, 135.0 nCPM)
- BLOC1S5: (cell type enhanced, 2.7 nCPM)
- NPTX1: (group enriched, 102.3 nCPM)
- CLK2: (cell type enhanced, 12.7 nCPM)
- CLEC2L: (cell type enhanced, 46.8 nCPM)
- PTPRN2: (cell type enhanced, 608.0 nCPM)
- TENM4: (cell type enhanced, 354.4 nCPM)
- ZFP41: (cell type enhanced, 5.1 nCPM)
- DGAT1 (diacylglycerol O-acyltransferase 1): (cell type enhanced, 15.2 nCPM)
- TCF19: (cell type enhanced, 2.0 nCPM)
- ZNF100: (cell type enhanced, 28.7 nCPM)
- CDH10: (cell type enhanced, 361.2 nCPM)
- BORCS7: (cell type enhanced, 26.6 nCPM)
- SCN2B: (cell type enhanced, 27.9 nCPM)
- AKAP5: (cell type enhanced, 15.9 nCPM)
- SAMD14: (cell type enhanced, 25.1 nCPM)
- ZFP69B: (cell type enhanced, 9.1 nCPM)
- SMN2: (cell type enhanced, 10.5 nCPM)
- GRIN1: (group enriched, 182.1 nCPM)
- ADRA1B: (cell type enhanced, 25.0 nCPM)
- MEMO1 (mediator of cell motility 1): (group enriched, 176.5 nCPM)
- SCRT1 (scratch family transcriptional repressor 1): (group enriched, 19.9 nCPM)
- TNFSF12: (cell type enhanced, 12.2 nCPM)
- INO80D: (cell type enhanced, 67.7 nCPM)
- RNF175: (cell type enhanced, 85.8 nCPM)
- PNMA5: (cell type enhanced, 8.0 nCPM)
- LENG9: (cell type enhanced, 6.8 nCPM)
- SPECC1L: (group enriched, 144.6 nCPM)
- CNR1: (cell type enhanced, 73.2 nCPM)
- ENO2: (cell type enhanced, 165.6 nCPM)
- TMEM132D (transmembrane protein 132D): (cell type enhanced, 268.2 nCPM)
- CATSPERQ: (cell type enhanced, 3.7 nCPM)
- RBFOX3: (group enriched, 538.2 nCPM)
- ZNF112 (zinc finger protein 112): (cell type enhanced, 18.2 nCPM)
- SYS1: (cell type enhanced, 9.6 nCPM)
- SERTM1: (cell type enhanced, 16.9 nCPM)
- ZNF804B: (cell type enhanced, 257.6 nCPM)
- SHF: (cell type enhanced, 40.5 nCPM)
- PIANP: (cell type enhanced, 29.8 nCPM)
- ENSG00000285953: (cell type enhanced, 15.6 nCPM)
- KIF3C: (cell type enhanced, 71.5 nCPM)
- HCRTR2 (hypocretin receptor 2): (cell type enhanced, 17.2 nCPM)
- KCNF1: (cell type enhanced, 7.8 nCPM)
- NPM2 (nucleophosmin/nucleoplasmin 2): (cell type enhanced, 31.2 nCPM)
- SPATC1L: (cell type enhanced, 8.5 nCPM)
- BTBD7: (cell type enhanced, 102.4 nCPM)
- ABHD16A: (group enriched, 24.2 nCPM)
- HCN2: (cell type enhanced, 21.7 nCPM)
- MRNIP: (cell type enhanced, 46.9 nCPM)
- CSRNP3: (cell type enhanced, 333.3 nCPM)
- GRIN3A: (cell type enhanced, 49.3 nCPM)
- LY6G5C: (cell type enhanced, 2.4 nCPM)
- CHST1: (cell type enhanced, 25.7 nCPM)
- OR14I1: (group enriched, 2.1 nCPM)
- NKAIN1: (cell type enhanced, 28.8 nCPM)
- GET1: (cell type enhanced, 43.1 nCPM)
- PDZD7: (cell type enhanced, 29.3 nCPM)
- SATB2: (cell type enhanced, 139.5 nCPM)
- CNKSR2: (cell type enhanced, 717.2 nCPM)
- VPS53: (cell type enhanced, 186.7 nCPM)
- ASB2: (cell type enhanced, 1.6 nCPM)
- GALNT17: (cell type enhanced, 630.4 nCPM)
- ZNF385B: (cell type enhanced, 584.5 nCPM)
- NPFFR1: (cell type enhanced, 10.2 nCPM)
- NCAM2: (cell type enhanced, 1376.0 nCPM)
- RAB4B: (group enriched, 19.6 nCPM)
- CDC42: (cell type enhanced, 90.8 nCPM)
- PDLIM2: (cell type enhanced, 12.9 nCPM)
- SLC25A26: (cell type enhanced, 70.7 nCPM)
- PTEN: (cell type enhanced, 240.2 nCPM)
- COLGALT2: (cell type enhanced, 64.1 nCPM)
- CHSY3: (cell type enhanced, 502.9 nCPM)
- KCTD7: (cell type enhanced, 25.1 nCPM)
- SLC24A2: (cell type enhanced, 343.7 nCPM)
- IL27RA (interleukin 27 receptor subunit alpha): (cell type enhanced, 4.9 nCPM)
- DCAF11: (cell type enhanced, 12.4 nCPM)
- SMIM11: (cell type enhanced, 1.3 nCPM)
- PIGW: (cell type enhanced, 2.8 nCPM)
- THY1: (cell type enhanced, 130.8 nCPM)
- UBE2F: (cell type enhanced, 31.3 nCPM)
- SLC4A10: (cell type enhanced, 536.6 nCPM)
- HECW2: (cell type enhanced, 387.3 nCPM)
- AMER3: (cell type enhanced, 14.2 nCPM)
- TPBG: (cell type enhanced, 9.8 nCPM)
- KIFC2: (cell type enhanced, 68.7 nCPM)
- CYP46A1: (cell type enhanced, 66.7 nCPM)
- TSPAN5 (tetraspanin 5): (cell type enhanced, 478.7 nCPM)
- SEMA5B: (cell type enhanced, 34.8 nCPM)
- TOPORS: (cell type enhanced, 19.8 nCPM)
- SYBU: (cell type enhanced, 254.7 nCPM)
- KCNC1: (cell type enhanced, 118.4 nCPM)
- ZNF436: (cell type enhanced, 5.5 nCPM)
- PDZD4: (cell type enhanced, 24.7 nCPM)
- CTXN1: (cell type enhanced, 47.7 nCPM)
- IL1RAPL1: (cell type enhanced, 1456.8 nCPM)
- C20orf204 (chromosome 20 open reading frame 204): (cell type enhanced, 5.3 nCPM)
- SH3GL3: (cell type enhanced, 268.4 nCPM)
- KCNA1: (cell type enhanced, 1.8 nCPM)
- SLC17A6: (group enriched, 47.7 nCPM)
- CEND1: (cell type enhanced, 69.5 nCPM)
- CA11: (cell type enhanced, 85.8 nCPM)
- KCNS1: (cell type enhanced, 1.5 nCPM)
- MTUS2: (cell type enhanced, 481.8 nCPM)
- HTR3B: (cell type enhanced, 3.2 nCPM)
- GLRA3: (cell type enhanced, 59.5 nCPM)
- EPHX4: (cell type enhanced, 20.2 nCPM)
- PDE1A: (cell type enhanced, 1085.0 nCPM)
- TMEM271: (cell type enhanced, 11.2 nCPM)
- SYN1: (cell type enhanced, 57.5 nCPM)
- ZNF568: (cell type enhanced, 39.6 nCPM)
- GPRIN1: (cell type enhanced, 12.4 nCPM)
- RGS4: (cell type enhanced, 35.7 nCPM)
- MCRIP1: (cell type enhanced, 22.6 nCPM)
- TMEM130: (cell type enhanced, 81.8 nCPM)
- LUC7L2: (cell type enhanced, 243.5 nCPM)
- CACNA1A: (cell type enhanced, 662.9 nCPM)
- FMN2: (cell type enhanced, 443.0 nCPM)
- HAUS3 (HAUS augmin like complex subunit 3): (cell type enhanced, 5.0 nCPM)
- KIF3A: (cell type enhanced, 194.0 nCPM)
- TPCN2 (two pore segment channel 2): (cell type enhanced, 20.2 nCPM)
- CORT: (cell type enhanced, 2.2 nCPM)
- FAN1: (cell type enhanced, 38.5 nCPM)
- CEP43: (cell type enhanced, 84.5 nCPM)
- KIRREL3: (cell type enhanced, 589.4 nCPM)
- SYT9: (cell type enhanced, 87.7 nCPM)
- MAML1: (cell type enhanced, 31.9 nCPM)
- DUSP26: (cell type enhanced, 22.8 nCPM)
- SYNGR3: (cell type enhanced, 29.1 nCPM)
- RPH3A: (cell type enhanced, 100.5 nCPM)
- ENOX1: (cell type enhanced, 470.5 nCPM)
- HTR5A: (cell type enhanced, 10.3 nCPM)
- EBP: (cell type enhanced, 13.9 nCPM)
- CCDC177: (cell type enhanced, 2.7 nCPM)
- TMEM151B (transmembrane protein 151B): (cell type enhanced, 3.5 nCPM)
- ZNF780B: (cell type enhanced, 79.0 nCPM)
- SLC25A32: (cell type enhanced, 36.3 nCPM)
- RNASEK: (cell type enhanced, 91.1 nCPM)
- VSTM2B: (cell type enhanced, 37.7 nCPM)
- CELF6: (cell type enhanced, 1.0 nCPM)
- CBLN2: (cell type enhanced, 120.5 nCPM)
- SPTBN4: (cell type enhanced, 308.1 nCPM)
- CAMK2B: (cell type enhanced, 292.9 nCPM)
- KIAA0930: (cell type enhanced, 112.9 nCPM)
- TBC1D9B: (cell type enhanced, 43.5 nCPM)
- BIVM (basic, immunoglobulin-like variable motif containing): (group enriched, 85.3 nCPM)
- MSANTD3 (Myb/SANT DNA binding domain containing 3): (cell type enhanced, 36.9 nCPM)
- SLC44A5: (cell type enhanced, 241.9 nCPM)
- AFF2: (cell type enhanced, 141.6 nCPM)
- TRIM9: (cell type enhanced, 594.2 nCPM)
- CACNA1I: (cell type enhanced, 26.4 nCPM)
- CPT1B: (cell type enhanced, 7.5 nCPM)
- PTH2: (cell type enhanced, 2.1 nCPM)
- MED18 (mediator complex subunit 18): (cell type enhanced, 1.6 nCPM)
- TENM1: (cell type enhanced, 324.6 nCPM)
- KSR2: (cell type enhanced, 425.9 nCPM)
- NPHP3 (nephrocystin 3): (group enriched, 35.5 nCPM)
- CSMD1: (cell type enhanced, 4078.4 nCPM)
- MTMR7: (cell type enhanced, 131.4 nCPM)
- NXPH1: (cell type enhanced, 144.3 nCPM)
- PTPRN: (cell type enhanced, 64.2 nCPM)
- MOSMO: (cell type enhanced, 146.3 nCPM)
- CDH4: (cell type enhanced, 97.3 nCPM)
- SHISA6: (cell type enhanced, 182.0 nCPM)
- CADM2: (cell type enhanced, 4499.0 nCPM)
- TMEM108: (cell type enhanced, 414.7 nCPM)
- RASGRF1: (cell type enhanced, 127.1 nCPM)
- ABCD2: (cell type enhanced, 55.2 nCPM)
- VSTM2A: (cell type enhanced, 9.4 nCPM)
- TLL1: (cell type enhanced, 271.9 nCPM)
- CNTNAP2: (cell type enhanced, 3026.9 nCPM)
- STIMATE: (cell type enhanced, 23.3 nCPM)
- PRR36: (cell type enhanced, 13.5 nCPM)
- ANKRD30BL: (cell type enhanced, 313.9 nCPM)
- UNC80: (cell type enhanced, 464.8 nCPM)
- SCHIP1: (cell type enhanced, 117.2 nCPM)
- XKR6 (XK related 6): (cell type enhanced, 542.9 nCPM)
- NEURL4: (cell type enhanced, 9.7 nCPM)
- MED22: (cell type enhanced, 4.9 nCPM)
- CPNE6: (cell type enhanced, 19.3 nCPM)
- ADCY8: (cell type enhanced, 98.5 nCPM)
- PCDH10: (cell type enhanced, 39.7 nCPM)
- GPR179: (cell type enhanced, 1.8 nCPM)
- GOLGA7B: (cell type enhanced, 38.4 nCPM)
- KIAA1549L: (cell type enhanced, 284.1 nCPM)
- IGLON5: (cell type enhanced, 17.7 nCPM)
- SLITRK3: (cell type enhanced, 16.7 nCPM)
- OR2L3: (cell type enhanced, 12.3 nCPM)
- ERC2: (cell type enhanced, 950.1 nCPM)
- INSM2: (cell type enhanced, 1.0 nCPM)
- VWC2: (cell type enhanced, 147.8 nCPM)
- DECR2: (cell type enhanced, 3.8 nCPM)
- HTD2: (group enriched, 13.6 nCPM)
- RASGRP1 (RAS guanyl releasing protein 1): (cell type enhanced, 100.9 nCPM)
- DIRAS2: (cell type enhanced, 112.6 nCPM)
- GUCY1A2: (cell type enhanced, 277.2 nCPM)
- DCAF15: (cell type enhanced, 14.2 nCPM)
- GRM2 (glutamate metabotropic receptor 2): (group enriched, 12.7 nCPM)
- KCTD16 (potassium channel tetramerization domain containing 16): (cell type enhanced, 645.1 nCPM)
- FBLL1: (cell type enhanced, 7.8 nCPM)
- CPNE9: (cell type enhanced, 30.7 nCPM)
- NPIPA1: (cell type enhanced, 44.5 nCPM)
- TAFA2: (cell type enhanced, 696.4 nCPM)
- PLA2G4B: (group enriched, 18.4 nCPM)
- PCDHGB7: (cell type enhanced, 1.1 nCPM)
- MAGEE2: (cell type enhanced, 1.2 nCPM)
- ELAVL4: (cell type enhanced, 105.4 nCPM)
- DGKB: (cell type enhanced, 803.1 nCPM)
- NDST4: (group enriched, 28.6 nCPM)
- GPR63: (cell type enhanced, 31.5 nCPM)
- EPHB1: (cell type enhanced, 238.6 nCPM)
- SYP: (cell type enhanced, 157.8 nCPM)
- RELL2: (cell type enhanced, 23.0 nCPM)
- EPHA8: (cell type enhanced, 4.7 nCPM)
- VSNL1: (cell type enhanced, 393.3 nCPM)
- DUSP8: (cell type enhanced, 22.1 nCPM)
- BDH1: (cell type enhanced, 83.4 nCPM)
- EN2: (cell type enhanced, 12.2 nCPM)
- PPP2R2C: (cell type enhanced, 200.1 nCPM)
- DCLK1: (cell type enhanced, 755.7 nCPM)
- ADAM32: (cell type enhanced, 31.9 nCPM)
- STMN2: (cell type enhanced, 367.1 nCPM)
- CHN2: (cell type enhanced, 737.9 nCPM)
- CELF4: (cell type enhanced, 341.9 nCPM)
- DRP2: (cell type enhanced, 26.9 nCPM)
- PNMA3: (cell type enhanced, 46.5 nCPM)
- ADAMTS18: (cell type enhanced, 84.7 nCPM)
- NECAB1: (cell type enhanced, 208.5 nCPM)
- CAMK4: (cell type enhanced, 599.5 nCPM)
- ZDBF2: (cell type enhanced, 86.5 nCPM)
- SCN2A: (cell type enhanced, 682.9 nCPM)
- SHANK1: (cell type enhanced, 40.3 nCPM)
- HCN3: (cell type enhanced, 7.7 nCPM)
- EPHA5: (cell type enhanced, 296.3 nCPM)
- SLC8A2: (cell type enhanced, 95.1 nCPM)
- VARS2: (cell type enhanced, 10.3 nCPM)
- MARCHF4: (cell type enhanced, 52.9 nCPM)
- SYN3: (cell type enhanced, 369.4 nCPM)
- ARL17A: (cell type enhanced, 22.5 nCPM)
- CERKL: (cell type enhanced, 39.9 nCPM)
- IPO4: (cell type enhanced, 1.5 nCPM)
- CBLN4: (cell type enhanced, 15.5 nCPM)
- ANKS1B: (cell type enhanced, 2344.8 nCPM)
- DAB1: (cell type enhanced, 1264.6 nCPM)
- C11orf52: (cell type enhanced, 1.8 nCPM)
- ADGRA1: (cell type enhanced, 19.2 nCPM)
- KANSL1 (KAT8 regulatory NSL complex subunit 1): (cell type enhanced, 455.9 nCPM)
- SNX14: (cell type enhanced, 155.7 nCPM)
- VPS52: (cell type enhanced, 15.9 nCPM)
- SEZ6L: (cell type enhanced, 324.8 nCPM)
- SLC2A6 (solute carrier family 2 member 6): (cell type enhanced, 19.1 nCPM)
- CLEC4G: (cell type enriched, 10.4 nCPM)
- SPIN3: (cell type enhanced, 59.4 nCPM)
- NRIP2: (cell type enhanced, 8.3 nCPM)
- CBLN3: (cell type enriched, 80.9 nCPM)
- SPOCK1: (cell type enhanced, 589.3 nCPM)
- DNM1: (cell type enhanced, 310.3 nCPM)
- KCNJ3: (cell type enhanced, 578.5 nCPM)
- MIEF2: (cell type enhanced, 6.2 nCPM)
- PRSS51: (cell type enhanced, 28.1 nCPM)
- WNT10B: (cell type enhanced, 9.3 nCPM)
- RIPPLY2: (cell type enhanced, 17.0 nCPM)
- SYNGAP1: (cell type enhanced, 57.2 nCPM)
- EPHA6: (group enriched, 909.0 nCPM)
- LRP1B (LDL receptor related protein 1B): (cell type enhanced, 3314.8 nCPM)
- C2orf72: (cell type enhanced, 37.4 nCPM)
- PLXNA4: (cell type enhanced, 297.0 nCPM)
- SLX1A: (cell type enhanced, 3.4 nCPM)
- NALCN (sodium leak channel, non-selective): (cell type enhanced, 331.6 nCPM)
- ZNF816: (cell type enhanced, 1.4 nCPM)
- TMEM121B: (cell type enhanced, 6.0 nCPM)
- OR2M4: (cell type enhanced, 5.1 nCPM)
- PCLO: (cell type enhanced, 953.2 nCPM)
- ENSG00000251357: (cell type enhanced, 3.7 nCPM)
- RBAK: (group enriched, 13.9 nCPM)
- SMIM10L1: (cell type enhanced, 18.7 nCPM)
- SCN3B: (cell type enhanced, 100.9 nCPM)
- RIN1: (cell type enhanced, 16.8 nCPM)
- NRSN1: (cell type enhanced, 89.9 nCPM)
- CDRT4: (cell type enhanced, 54.2 nCPM)
- CELF2: (cell type enhanced, 2017.3 nCPM)
- AKNAD1: (cell type enhanced, 27.5 nCPM)
- ASXL3: (cell type enhanced, 101.0 nCPM)
- RASL10A: (cell type enhanced, 31.0 nCPM)
- IFRD1: (cell type enhanced, 49.4 nCPM)
- TRIM27: (cell type enhanced, 24.4 nCPM)
- CCDC175: (cell type enhanced, 90.4 nCPM)
- CDH18: (cell type enhanced, 2128.3 nCPM)
- PCNX2: (cell type enhanced, 380.0 nCPM)
- DCAF7: (cell type enhanced, 59.2 nCPM)
- TIMM23B: (cell type enhanced, 56.3 nCPM)
- ACAD11: (cell type enhanced, 66.9 nCPM)
- UNC5A (unc-5 netrin receptor A): (cell type enhanced, 55.1 nCPM)
- PSMA2: (cell type enhanced, 7.1 nCPM)
- FAM135B: (cell type enhanced, 210.0 nCPM)
- CLVS2: (cell type enhanced, 180.5 nCPM)
- C1QTNF9B: (cell type enhanced, 2.4 nCPM)
- CTNNA2: (cell type enhanced, 1496.6 nCPM)
- CCDC85A: (cell type enhanced, 236.0 nCPM)
- SYT2: (cell type enhanced, 46.5 nCPM)
- NDN: (cell type enhanced, 20.7 nCPM)
- PDE2A: (cell type enhanced, 62.1 nCPM)
- NLGN1: (cell type enhanced, 2520.1 nCPM)
- TBC1D24: (cell type enhanced, 38.6 nCPM)
- SULT4A1: (cell type enhanced, 62.7 nCPM)
- BRSK2: (cell type enhanced, 61.6 nCPM)
- ARPC4: (cell type enhanced, 19.9 nCPM)
- NOP2: (cell type enhanced, 10.0 nCPM)
- LRRC4C: (cell type enhanced, 1207.0 nCPM)
- TMEM179: (group enriched, 21.0 nCPM)
- ZP2: (group enriched, 8.0 nCPM)
- RING1: (cell type enhanced, 30.7 nCPM)
- GSK3A: (cell type enhanced, 16.0 nCPM)
- KCNQ2: (cell type enhanced, 91.7 nCPM)
- NFKBIL1: (cell type enhanced, 9.6 nCPM)
- FNDC9: (cell type enhanced, 3.2 nCPM)
- OR2L2: (cell type enhanced, 7.2 nCPM)
- SLC6A17 (solute carrier family 6 member 17): (cell type enhanced, 55.9 nCPM)
- SVOP: (cell type enhanced, 106.6 nCPM)
- GPR61: (cell type enhanced, 9.5 nCPM)
- NELL2: (cell type enhanced, 758.7 nCPM)
- TMEM132B: (cell type enhanced, 367.6 nCPM)
- DRD3: (cell type enhanced, 5.6 nCPM)
- BEND6: (cell type enhanced, 133.6 nCPM)
- FKBP2: (cell type enhanced, 32.6 nCPM)
- TCF20: (cell type enhanced, 101.4 nCPM)
- MUC6: (cell type enhanced, 4.7 nCPM)
- OR2H2: (cell type enhanced, 1.8 nCPM)
- THPO: (cell type enhanced, 2.4 nCPM)
- HTR6 (5-hydroxytryptamine receptor 6): (cell type enhanced, 1.4 nCPM)
- SMIM10L2B: (cell type enhanced, 10.3 nCPM)
- PDXDC1: (cell type enhanced, 135.3 nCPM)
- UNCX: (cell type enhanced, 10.7 nCPM)
- WNT8A: (cell type enhanced, 2.6 nCPM)
- CACNA2D1: (cell type enhanced, 795.1 nCPM)
- SMIM43: (cell type enhanced, 8.9 nCPM)
- EFNB3: (cell type enhanced, 11.9 nCPM)
- ABCC8: (cell type enhanced, 60.7 nCPM)
- MCTP1: (cell type enhanced, 850.1 nCPM)
- ARNT2: (cell type enhanced, 186.8 nCPM)
- CRACDL: (cell type enhanced, 164.4 nCPM)
- KLC2: (cell type enhanced, 42.6 nCPM)
- ZFYVE28: (cell type enhanced, 210.3 nCPM)
- ASPHD1: (cell type enhanced, 58.0 nCPM)
- GAP43: (cell type enhanced, 234.8 nCPM)
- FGF17: (cell type enhanced, 12.2 nCPM)
- CRLS1: (cell type enhanced, 44.2 nCPM)
- THTPA: (cell type enhanced, 8.5 nCPM)
- ZNF511-PRAP1: (cell type enhanced, 14.1 nCPM)
- FBXO44: (cell type enhanced, 62.6 nCPM)
- ADGRL1: (cell type enhanced, 82.7 nCPM)
- PDE8B: (cell type enhanced, 146.5 nCPM)
- ST3GAL3: (group enriched, 130.2 nCPM)
- SCAND3: (cell type enhanced, 7.5 nCPM)
- BRME1: (cell type enhanced, 3.0 nCPM)
- SGCZ: (cell type enhanced, 895.3 nCPM)
- PRXL2B: (cell type enhanced, 6.8 nCPM)
- ZNF519: (cell type enhanced, 69.3 nCPM)
- IL11RA: (cell type enhanced, 7.6 nCPM)
- JAKMIP3: (cell type enhanced, 46.4 nCPM)
- LAT: (cell type enhanced, 5.8 nCPM)
- THNSL1: (cell type enhanced, 7.7 nCPM)
